microRNA set: intraciliary retrograde transport (GO:0035721)
Species: Mus musculus
Database: miEAA, GO Annotations indirect mature

microRNAs (26):
mmu-miR-1195, mmu-miR-1199-5p, mmu-miR-124-3p, mmu-miR-1306-5p, mmu-miR-139-5p, mmu-miR-1933-3p, mmu-miR-298-5p, mmu-miR-3066-5p, mmu-miR-3082-5p, mmu-miR-3089-5p, mmu-miR-3099-3p, mmu-miR-3474, mmu-miR-363-5p, mmu-miR-434-3p, mmu-miR-453, mmu-miR-509-5p, mmu-miR-5107-5p, mmu-miR-5135, mmu-miR-582-5p, mmu-miR-665-3p, mmu-miR-706, mmu-miR-709, mmu-miR-759, mmu-miR-804, mmu-miR-876-5p,
mmu-miR-9-5p
